organism development variant WBPhenotype:0000531
Caenorhabditis elegans, WormEnrichr library RNAi Phenotypes WormBase 2018

Set type: genes associated with a phenotype

Genes (526):
col-48, F56C9.3, sumv-1, B0393.5, gop-3, sop-2, C14B1.3, ddr-2, atp-2, C45G9.4, sma-2, hira-1, mtm-3, lam-3, cav-1, rps-21, ntl-9, unc-52, mcm-5, his-49, ben-1, R151.1, B0361.9, T15B12.2, let-502,
R10E4.9, lin-39, let-355, vps-32.1, lin-12, hlh-8, nonu-1, yju-2, dsl-5, prx-5, pry-1, C35D10.6, sup-17, ppm-2, nex-1, R02F2.1, pat-3, sel-9, emb-5, gldi-5, cnnm-5, R07E5.19, lag-2, hmg-1.2, mex-6,
hmg-4, cyc-1, fipr-19, C27F2.10, ttx-3, clpf-1, ceh-43, C35D10.7, let-363, asb-1, F56C9.8, R02F2.5, sftb-1, mog-3, daf-9, snfc-5, tbb-2, let-756, cid-1, C36A4.4, T24C12.4, T14B4.19, gpa-5, F09F7.5, ula-1,
hpd-1, ZK418.7, dbl-1, rnr-2, clec-78, scd-2, zhit-2, spot-1, C35D10.8, max-1, sli-1, rps-14, ndus-8, set-2, bli-2, vps-4, vab-1, soc-2, gex-5, atn-1, dsl-6, daf-18, snpc-3.4, C35D10.1, dsh-2,
F26A1.9, smc-4, sdz-23, dab-1, lin-37, sod-1, C35D10.12, unc-62, T20B12.5, ztf-8, T22G5.1, nifk-1, ZK418.13, pot-1, vps-28, rme-2, C27F2.4, nuo-4, fkb-4, sax-2, mmab-1, F59A2.5, par-2, mrps-18C, kin-23,
unc-93, rad-50, unc-73, hsp-16.21, M117.3, T20B12.3, spn-4, fum-1, F37C12.21, tftc-5, hmgr-1, F37C12.10, cox-5B, ikb-1, szy-2, W03A5.1, rad-51, rpsa-1, his-69, hsp-75, F37C12.14, ulp-1, scd-1, F08F8.10, akap-17A,
daf-14, lin-3, cri-3, Y38H6C.20, che-3, kin-30, brc-1, vps-22, mua-3, ftn-2, odr-1, sdz-19, xbp-1, dpy-27, utp-11, C45G9.9, T08B2.4, pcf-11, mes-1, amx-1, C35D10.5, tbx-2, rplp-2.1, M01F1.8, alkb-8,
nssp-29, vps-20, pdcd-2, H14A12.3, pax-3, sorf-2, gsk-3, B0252.1, hmp-2, emb-30, sip-1, hpr-17, spr-3, pdi-2, atp-3, T20B12.7, lsm-7, C46F11.5, mom-1, ykt-6, ckb-2, vps-24, F46F2.4, grl-22, oma-2,
F35G12.7, B0280.9, trd-1, C34C12.2, let-60, hsp-16.11, gars-1, slc-25A42, tif-1A, lam-1, sike-1, F48E8.3, B0284.3, pie-1, glrx-21, gskl-2, pal-1, lgc-50, icd-1, mel-28, plx-1, ZC155.4, B0198.3, F59F5.3, vps-36,
wip-1, Y54G11A.17, pop-1, irg-7, R144.3, R10E4.3, ogt-1, W06F12.3, T20F5.6, glh-1, clr-1, evl-14, mel-11, mek-2, ucr-1, F11D5.5, vtip-1, sel-12, lab-2, mrps-34, par-6, R31.2, pha-4, Y82E9BL.2, kin-9,
Y64G10A.7, cye-1, pitp-1, sem-4, mrpl-21, ver-4, clec-151, smo-1, mml-1, R07E5.7, rop-1, mom-2, lin-29, spr-1, pos-1, gro-1, crb-1, mab-21, unc-79, cki-1, rps-12, ego-1, kin-19, pros-1, abt-2,
hda-1, K04G7.1, clec-153, F56D2.3, egl-18, fog-3, hsp-16.1, morc-1, egl-27, dsl-7, srb-8, ced-4, C45G9.10, fmi-1, fkh-5, aph-1, itr-1, rpl-6, daf-12, mex-3, lias-1, dhs-9, old-2, rol-3, Y92H12BL.1,
unc-40, hmg-3, tmem-131, Y18H1A.9, efn-4, old-1, lron-5, mrt-2, F54D8.6, wwp-1, adm-4, spd-2, hsp-16.2, kin-15, nhr-6, K10D2.5, gap-2, zyg-9, R02F2.8, afd-1, nhr-61, dsl-3, dpy-8, lin-40, ZK418.5,
pqn-29, ten-1, R08E3.3, flor-1, sqt-1, unc-53, ckb-1, cgh-1, pph-6, npp-9, egas-4, emb-8, pfd-5, mog-4, tig-2, metl-18, msi-1, thoc-5, osm-6, ptp-3, hsf-1, akt-1, osm-1, skn-1, T04A8.7,
B0361.3, C35D10.10, rpl-3, unc-119, mdf-1, arx-6, egas-3, dpy-7, cpb-3, pup-2, pnk-1, rpb-2, sax-3, fipr-18, R07E5.11, lam-2, sel-8, his-6, cdk-12, dao-3, T25B9.5, F26A1.6, glh-2, rpb-8, sel-7,
paa-1, lin-25, arcp-1, sma-6, cfim-1, cdc-25.1, C46F11.4, cct-5, mup-4, D1044.5, bar-1, depd-5, ccdc-55, did-2, F35H12.5, F54D5.5, C05D2.8, acy-3, C16C10.1, mom-5, egl-15, bra-1, Y47G6A.5, ist-1, vps-25,
metl-6, daf-4, bug-1, syf-2, wdr-48, chk-1, nrde-1, dcn-1, magu-2, Y54E10BL.1, nspg-6, D1044.6, mlc-3, Y44F5A.1, klp-6, par-5, nid-1, sur-2, rpl-37.1, rpl-37.2, lag-1, R02F2.7, lcmt-1, xbx-5, ets-6,
ipp-5, nhr-9, gld-1, exos-9, mpk-1, fem-1, Y69E1A.3, tir-1, gtnt-49, rars-1, mex-5, ins-17, C54C6.11, mog-5, vab-19, unc-130, lin-44, sur-6, rpc-2, unc-6, his-27, plc-1, sqst-5, rbr-2, npr-15,
F56D2.2, daf-2, che-2, rgl-1, daf-41, moc-6, dpy-10, hse-5, F35G12.5, ugt-62, tbb-1, lars-1, Y52D5A.2, pdi-1, rbm-26, mec-9, lin-7, F34D10.4, K01A11.1, sra-6, syx-16, gop-2, mre-11, tag-243, psd-1,
dpy-22, tost-1, F14E5.2, gldi-11, sem-5, pars-1, R07H5.11, mdt-11, efn-3, ZK1058.9, his-63, tbp-1, epi-1, tra-2, pan-1, lrp-1, dph-1, prp-19, ckb-3, F26A1.8, eor-2, C34C12.8, F26A1.1, cpb-2, mrpl-16,
F37A8.2, toc-1, ndab-2, mig-5, bec-1, hach-1, F11D5.7, rilp-1, rnp-4, lin-35, ksr-1, his-40, apr-1, F59A2.2, sos-1, rrp-8, cdf-1, par-3, sel-10, btb-19, dpy-2, daf-11, F22G12.4, aph-2, F26A1.14,
mei-2
